# polyamine oxidase activity

Organism: Arabidopsis thaliana
Source: Gene Ontology annotations
Aspect: molecular function
Evidence codes: IBA biological aspect of ancestor; IDA direct assay; IEA electronic annotation

Catalysis of the oxidative degradation or interconversion of polyamines.

Genes annotated directly (5):
- PAO2 (polyamine oxidase 2): enables, IDA PMID:20532512
- PAO3 (polyamine oxidase 3): enables, IDA PMID:18583528; IDA PMID:20532512; IEA
- PAO5 (polyamine oxidase 5): enables, IBA
- PAO1 (polyamine oxidase 1): enables, IDA PMID:16778015; IDA PMID:20532512; IEA; IBA
- PAO4 (polyamine oxidase 4): enables, IDA PMID:18703589; IDA PMID:20532512

Identifier: GO:0046592
Parent terms: is a oxidoreductase activity, acting on the CH-NH group of donors, oxygen as acceptor
Child terms with annotated genes: polyamine oxidase (propane-1,3-diamine-forming) activity (1); spermine oxidase activity (5); N(1)-acetylpolyamine oxidase activity (4); thermospermine oxidase activity (3)
